# GO0007528 neuromuscular junction development

Organism: Mus musculus
Source: miEAA, miRWalk GO mature

microRNAs (17):
- mmu-miR-181a-5p
- mmu-miR-205-5p
- mmu-miR-34b-5p
- mmu-miR-149-5p
- mmu-miR-124-3p
- mmu-miR-24-3p
- mmu-miR-541-5p
- mmu-miR-206-3p
- mmu-miR-758-3p
- mmu-miR-9-5p
- mmu-miR-7b-5p
- mmu-miR-340-5p
- mmu-miR-15a-5p
- mmu-miR-425-5p
- mmu-miR-190a-5p
- mmu-miR-324-3p
- mmu-miR-223-3p
